Relations of Homo sapiens ADK in curated interaction databases, through Pathway Commons

ADK interacts with ADI1 (BioGRID) [PMID 35831314]; AGR2 (BioGRID) [PMID 30575818]; AIF1L (BioGRID) [PMID 35831314]; ASS1 (BioGRID) [PMID 26344197]; BRD4 (BioGRID) [PMID 32416067]; CAPG (BioGRID) [PMID 26344197]; CDKN2A (IntAct) [PMID 34591642]; CRIP2 (BioGRID) [PMID 35831314]; DAZAP1 (BioGRID) [PMID 26344197]; ETFBKMT (BioGRID) [PMID 33961781]; FGB (IntAct/BioGRID) [PMID 28514442, 33961781]; FICD (IntAct/BioGRID) [PMID 21988832]; HTRA4 (IntAct/BioGRID) [PMID 31470122]; KYNU (BioGRID) [PMID 26344197]; LDHA (BioGRID) [PMID 26344197]; NNMT (BioGRID) [PMID 26344197]; NPLOC4 (BioGRID) [PMID 26389662]; NQO1 (BioGRID) [PMID 26344197]; NUP35 (BioGRID) [PMID 32344865]; PCBP1 (BioGRID) [PMID 26344197]; PDCD6 (BioGRID) [PMID 35831314]; PIR (BioGRID) [PMID 26344197]; PITPNB (BioGRID) [PMID 26344197]; PTGR1 (BioGRID) [PMID 26344197]; RBM12 (BioGRID) [PMID 26344197].
ADK interacts with SH2D3C (IntAct/BioGRID) [PMID 31980649]; SNCA (BioGRID) [PMID 36634849]; SOD1 (BioGRID) [PMID 26344197]; SRD5A3 (IntAct/BioGRID) [PMID 21988832]; SWSAP1 (IntAct) [PMID 31665741]; TAGLN (BioGRID) [PMID 35831314]; TMSB4X (BioGRID) [PMID 35831314]; TRIM67 (BioGRID) [PMID 36215168]; WIF1 (BioGRID) [PMID 33961781]; ZNG1A (BioGRID) [PMID 33961781]; ZRANB1 (BioGRID) [PMID 35944360].